Disease: X-linked deafness 6
Species: Xenopus tropicalis
Database: Alliance of Genome Resources disease annotations
Description: An X-linked nonsyndromic deafness characterized by severe bilateral sensorineural hearing loss with cochlear malformation in males and mild to moderate hearing loss in females with later onset that has material basis in mutation in the COL4A6 gene on chromosome Xq22.3.
Identifier: DOID:0111740
Synonyms: COL4A6-RELATED CONDITION; DEAFNESS, X-LINKED 6; DFNX6; HEARING LOSS, X-LINKED 6
Parent terms: is a X-linked nonsyndromic deafness
Evidence codes: IEA electronic annotation

Associated genes (1):
- col4a6 (collagen, type IV, alpha 6): implicated via orthology, IEA based on COL4A6 (Hsa)
